Organism: Homo sapiens
Source: ChEA3 tissue library, lung
Content: genes co-expressed with the factor in samples of this tissue

Co-expressed genes (300):
KRT18P38, DCAF13P1, PSMB3P2, DPRXP4, RP11-72J9.1, RP11-841C19.1, RP11-262M14.2, RP1-142O9.2, AC125238.3, CTD-2014N11.2, CSTF2, CTB-187L3.1, PHB1P20, RP11-616L12.4, SNRPCP13, ABCE1, RP11-3K24.1, FAM218A, PPIAP33, RPL7P55, AC073264.10, RP11-1H15.1, RP11-193F5.4, KRT18P45, RP1-200G19.1,
HMGN1P11, RPS10P2, NXT1P1, DYNLL1P6, RP11-564D11.3, CYCSP55, PRAC2, THA1P, SLC35F2, UTP4, FARSB, RP11-792A8.3, ATP5F1CP1, RP5-1073F15.1, SLC52A3, RPL18AP7, MRPL3, RP11-271K11.5, ZNF702P, RP11-562I5.2, RP11-615I16.1, PAK1IP1, NXPH2, PHB1P15, MRAP,
IGSF23, RPL30P5, KCTD14, DCAF13, RP11-81H14.3, SAAL1, RP5-1132H15.3, GCSHP5, NIFK, SEM1P1, TBCAP3, GNPNAT1, EIF2S1, AKR1E2, RP11-129H15.4, PRMT3, SPMIP11, CCT6P4, RSL24D1P9, SIX6, LTV1, KRT18P21, FASTKD3, RP11-188I24.1, HMGN2P20,
CTC-447K7.1, RP11-423H2.1, PSMC6, PHB1, BZW2, THOC3, AC006445.7, MSL3B, MRPL37, KRT18P16, FAM27B, NUP37, UMPS, RPS3P6, CD163L1, RP11-106J23.1, MRPL19, MRPS9, PPIL1, RP11-646I19.1, XRCC4, KRT18P65, TUBB4AP1, EXOSC3P1, PHLDA2,
AIMP2, FIGNL1, YAE1, CCNB1, MRPL35, RP11-240B13.2, UCHL3, HAUS7, POLD2, RPP40, SNRPC, NTAQ1, RP11-344P13.3, DTYMK, NCOR1P1, CCT6A, RP4-590F24.1, PTRH2, CCNB2, CTD-2108O9.4, PCNPP5, PSPH, ORC5, PDCD6, HEATR1,
RP11-182I10.1, HSPE1P8, BTF3L4P2, RBM4B, CYCS, RPE, CCT5, EIF3M, RP1-179P9.3, RNF32, ZBTB45P1, TMEM92, CH17-13I23.3, PUM3, NME1, PLAC1, CDC23, ZNF544, RAN, WDR18, RP11-253M7.3, HDAC9, RSL1D1, TRMT5, HNRNPA1P44,
NPM1P23, RPL7P25, EBNA1BP2, MRPL21, PSMA2P3, RP11-688H10.1, SNX29P1, GPN1, RANP1, MED20, SPAG11A, TMEM191B, BZW1P1, CCT6P2, RP11-6L6.2, IFTAP, ADH5P4, KRT18P13, RPS15AP17, CDIPTOSP, MRPL36, PSMA2P2, RPF2, ZNF443, MCRIP2P2,
KCNJ5-AS1, TIMCC, PSMC1P11, RPL7P21, WDR77, MRPL13, RUVBL2, NOL10, PRELID3BP3, MTERF1, WDR75, TOMM34, CDKN3, NUP62CL, CTD-2116N17.1, H2AZ1, EIF6, TAF9, ME3, ASB9, GART, CENPN, RP3-461F17.3, RPS20P33, MTIF2,
RAC1P5, SLC25A5, RASA1, SHOC1, UTP15, CIBAR1P1, RPL7, RP11-533K9.3, CIBAR1, ZP3, ZNF727, CSE1L, PTTG1, RP11-781E19.1, RFXANK, MRPS17, FDX2, DUXAP8, KRT8P39, ST13P15, FAM185A, FASTKD2, TMA16, ADSL, EIF4A3,
NHP2, GCSH, RPL38P1, XPO5, GEMIN5, CBX3, RP11-1166P10.6, RANP2, NARS2, RP11-536C10.17, KIF4A, TOM1L1, RP11-756A22.7, BNIP3P42, LACTB2, SRPK1, SUCLA2, HSPE1P22, ZNF816-ZNF321P, RP11-391L3.5, NMRAL1, ACTL6A, SLC30A9, NPM1P6, TRIP13,
RPS10P5, SYNE4, ECE2, PGM2, RP11-267M23.7, HAUS1P1, PSMA2, DCUN1D5, WDHD1, H3C9P, KRT8P49, ABCA11P, HIBADH, RP11-572F4.1, NDC1, NCAPG, DUS4L, CTD-2550O8.7, NPM1, NOL11, MRPS7, RP11-571M6.15, AC098826.5, CHLSN, MRPL58,
DUXAP9, OR7E66P, OR7E15P, ATP6V1C1, KRT18P39, GRPEL1, SKA3, SMS, FIGN, RP11-104G3.2, SORD, ERI2, NUBP1, XAGE1B, SURF2, DDX28, RTN4IP1, PSMG3, PRDX3, ANAPC1, MRPS26, XAGE1A, ZNF732, ATIC, PLA2G12AP1

Transcription factor: ZNF860 (zinc finger protein 860)
